# lipid droplet formation

Organism: Dictyostelium discoideum
Source: Gene Ontology annotations
Aspect: biological process
Evidence codes: IBA biological aspect of ancestor; IEA electronic annotation; IMP mutant phenotype

A process that results in the assembly, arrangement of constituent parts of a lipid droplet.

Genes annotated directly (3):
- cdsA (CDP-diacylglycerol synthase): involved in, IBA
- DDB_G0287697 (hypothetical protein): acts upstream of or within, IMP PMID:28751309 | involved in, IEA
- dgat1 (diacylglycerol O-acyltransferase 1): acts upstream of or within, IMP PMID:28103313

Identifier: GO:0140042
Synonyms: adiposome formation; lipid body formation; lipid particle formation
Parent terms: is a lipid droplet organization; is a membraneless organelle assembly; part of lipid storage
